# GPI mannosyltransferase activity

Organism: Schizosaccharomyces pombe
Source: Gene Ontology annotations
Aspect: molecular function
Evidence codes: IEA electronic annotation

Catalysis of the transfer of an alpha-D-mannosyl residue from dolichol-P-mannose to GlcN-acyl-PI bearing 0-3 mannoses during formation of the GPI precursor.

Genes annotated directly (2):
- gpi14 (pig-M family mannosyltransferase): enables, IEA
- gpi18 (dolichyl-phosphate-mannose--glycolipid alpha-mannosyltransferase PIGV): enables, IEA

Identifier: GO:0004376
Synonyms: glycolipid mannosyl transferase activity
Parent terms: is a mannosyltransferase activity
Child terms with annotated genes: dol-P-Man:Man(1)GlcN-acyl-PI alpha-1,6-mannosyltransferase activity (1); dol-P-Man:GlcN-acyl-PI alpha-1,4-mannosyltransferase activity (1)
